TBPL2 (TATA-box binding protein like 2)
Homo sapiens, ChEA3 tissue library, cervix

Content: genes co-expressed with the factor in samples of this tissue

Co-expressed genes (300):
UBE2SP1, BCRP3, VAX2, DACT2, IMP4, RP11-815N9.2, FO538757.1, PRG4, AP000350.10, INO80B-WBP1, INHA, WASHC1, RP11-183G22.1, UQCRFS1P1, PTDSS2, LINC00265-2P, EIF3CL, RPSAP12, RP5-860F19.8, ATP5F1AP2, RP11-104G3.7, PRAME, GAPDHP40, CALCR, KRI1,
NADK, FGB, GRAMD4, FOXD4L3, FOXD4L1, GAPDHP28, HDHD5, CT45A1, PPIAP31, UHRF1, RP1-13D10.2, FGA, RP11-84O12.2, RPL13AP23, ALPP, MAOB, CTD-2545G14.7, TUBBP2, CTB-147C22.3, RHBDD3, AKR7A3, GLRXP3, SNRPB, ENTREP1, PRR22,
PQBP1, RP11-692N5.2, CTD-2054N24.1, FAM156B, GPX1P1, ASCC2, KRT8P36, DYNC2I2, HNRNPA1P44, CTC-457E21.5, KRT18P19, ACTA1, KRT8P14, SMPD4, GAPDHP74, FGG, EEF1A1P32, AC007679.1, ITPA, TRIM28, STIP1, KRT18P64, SAFB, EIF5B, HNRNPA1,
EEF1GP1, RPSAP54, CATSPER3, RP11-710M11.1, CDK16, RP4-669L17.8, GAPDHP67, LDHAP7, LBP, HIRA, HAUS6P3, AC002398.9, AC083899.3, RP11-280O24.3, HNRNPA1P39, KNOP1P5, SPATA31F1, RP4-595K12.1, ZWINT, TSR2, SURF6, RPL4P1, HNRNPA1P41, MEN1, RPSAP2,
RPS26P6, RP1-13D10.3, RP11-393N4.2, CSTF2, RBP4, DHX34, IPO4, KB-1683C8.1, AC145212.2, WASH3P, GRIK5, HNRNPCL4, HSPA8P7, SGTA, NUDC, ADRM1, KRT18P13, MRPL40P1, AC007163.1, KRT8P31, CTC-232H10.1, RP3-337H4.6, BMP2, PPP1R14BP3, RP11-439L8.2,
CA5BP1, RP11-6K23.1, RPP25, RPSAP45, RPL7AP71, SMOX, FGL1, RPL22P18, RP11-793I11.1, EEF1A1P22, MTND6P22, AC104534.3, MRTO4, AC004129.9, YWHABP2, RPSAP11, CYP11A1, AIMP2, GMDS, FBXO2, RPS15AP38, CCT5P2, ATP1B3, SLC25A5P1, TAF4,
RPL37P15, ARMC6, CTD-2325A15.3, RPL7AP4, PPIAP19, PDRG1, HSPD1P3, RP11-534L20.4, RPL7AP8, KDM1A, SPINDOC, STS, KRT18P10, PTGS1, DNAJC2, CT45A5, ESRRA, CDK7P1, RP11-424C20.2, HNRNPA1P28, KRT18P38, RP11-2C24.9, RP11-234B24.6, PPAN, RP11-494M8.1,
RANGAP1, KRT8P48, AHSA1, SRXN1, RPS4XP15, URM1, CHST13, C20orf141, C1QTNF12, HNRNPA1P12, HNRNPM, RPL7AP7, DDX43P3, MYO5BP2, CHRNA4, ENTR1, PELP1, HNRNPA1P55, TUBB4B, RP11-278L15.6, AFG2B, TBC1D3L, RP11-42D20.1, CDC25B, NOC2L,
RP11-274B21.4, CTRL, DDX27, SUCLA2P1, RP11-549A6.1, PPIAP33, SDHAP3, KRT8P45, SRRT, HGH1, ZNF280A, RPL37P2, CCT7P2, GLCCI1, CARD18, GRAMD4P7, DOHH, AC093838.4, KRT18P28, CTD-2315A10.1, PGK1P2, SYS1-DBNDD2, HNRNPA1P42, LDHBP3, RPSAP3,
PTP4A1P1, NCLN, NOP2, KRT8P8, WDR5, ACTBP1, ACTG1P20, TMEM222, NKAIN1P1, GPC3, KRT18P65, LRRC53, RP11-81H14.4, HNRNPA3P12, RRM2, SLC19A1, RPSAP63, RP4-583P15.15, PES1, CYB5B, ATP5MC1P4, FTSJ1, RP5-878I13.1, HNRNPF, HSPA1A,
PSAT1P1, DRD5P2, HSPB1P1, RPS26P54, MORF4L2, MTG2, YTHDF2, NUSAP1, SULT4A1, SURF2, ATAD3A, AC004967.7, RBM10, HNRNPA1P64, DHX9, BANF1, RP11-34P1.2, RP11-165D20.1, RPS26P55, PLAC8L1, RP11-79L9.2, GAP43, NPM1P32, BRIX1, HPDL,
AC097713.5, WASH7P, TACC3, EIF3J, AC104073.1, GAL, KRT18P16, UBTF, KRT18P8, POLR2E, SDR39U1, FOXD4, HNRNPA1P23, TUBG1, MPZ, CH17-13I23.1, GAPDHP69, PPIAP14, CCT3, MTCO1P42, KRT18P18, MRPS26, TCP1, NUCLEOLIN, SCCPDH
